# SM(d18:1/23:0)

Organism: Homo sapiens
Source: Harmonizome dataset HMDB Metabolites of Enzymes
Set type: metabolite
Association: protein-metabolite associations by manual literature curation
Measurement: association by literature curation

Genes (48):
- B3GALT5 (beta-1,3-galactosyltransferase 5)
- B3GAT1 (beta-1,3-glucuronyltransferase 1)
- B3GNT5 (UDP-GlcNAc:betaGal beta-1,3-N-acetylglucosaminyltransferase 5)
- CD1A (CD1a molecule)
- CD1B (CD1b molecule)
- CD1C (CD1c molecule)
- CD1D (CD1d molecule)
- CD1E (CD1e molecule)
- CPTP (ceramide-1-phosphate transfer protein)
- ENPP7 (ectonucleotide pyrophosphatase/phosphodiesterase 7)
- GBA2 (glucosylceramidase beta 2)
- GBGT1 (globoside alpha-1,3-N-acetylgalactosaminyltransferase 1 (FORS blood group))
- GLTP (glycolipid transfer protein)
- GLTPD2 (glycolipid transfer protein domain containing 2)
- GM2A (ganglioside GM2 activator)
- GPAA1 (glycosylphosphatidylinositol anchor attachment 1)
- LBP (lipopolysaccharide binding protein)
- NPC2 (NPC intracellular cholesterol transporter 2)
- PIGA (phosphatidylinositol glycan anchor biosynthesis class A)
- PIGB (phosphatidylinositol glycan anchor biosynthesis class B)
- PIGC (phosphatidylinositol glycan anchor biosynthesis class C)
- PIGF (phosphatidylinositol glycan anchor biosynthesis class F)
- PIGG (phosphatidylinositol glycan anchor biosynthesis class G (EMM blood group))
- PIGH (phosphatidylinositol glycan anchor biosynthesis class H)
- PIGK (phosphatidylinositol glycan anchor biosynthesis class K)
- PIGL (phosphatidylinositol glycan anchor biosynthesis class L)
- PIGM (phosphatidylinositol glycan anchor biosynthesis class M)
- PIGN (phosphatidylinositol glycan anchor biosynthesis class N)
- PIGO (phosphatidylinositol glycan anchor biosynthesis class O)
- PIGP (phosphatidylinositol glycan anchor biosynthesis class P)
- PIGQ (phosphatidylinositol glycan anchor biosynthesis class Q)
- PIGS (phosphatidylinositol glycan anchor biosynthesis class S)
- PIGT (phosphatidylinositol glycan anchor biosynthesis class T)
- PIGU (phosphatidylinositol glycan anchor biosynthesis class U)
- PIGV (phosphatidylinositol glycan anchor biosynthesis class V)
- PIGW (phosphatidylinositol glycan anchor biosynthesis class W)
- PIGX (phosphatidylinositol glycan anchor biosynthesis class X)
- PIGY (phosphatidylinositol glycan anchor biosynthesis class Y)
- PIGZ (phosphatidylinositol glycan anchor biosynthesis class Z (Gwada blood group))
- PLCD3 (phospholipase C delta 3)
- PLEKHA8 (pleckstrin homology domain containing A8)
- PLEKHA8P1 (pleckstrin homology domain containing A8 pseudogene 1)
- PSAP (prosaposin)
- SAMD8 (sterile alpha motif domain containing 8)
- SMPD1 (sphingomyelin phosphodiesterase 1)
- SMPD2 (sphingomyelin phosphodiesterase 2)
- SMPD3 (sphingomyelin phosphodiesterase 3)
- SMPD4 (sphingomyelin phosphodiesterase 4)

Link: http://www.hmdb.ca/metabolites/HMDB12105
